PMC7616986-EMS181817-supplement-Supplemenatry_tables.pdf-684-PTF1A_PTF1A
Homo sapiens, Harmonizome dataset Rummagene Transcription Factor Associations 2026

Study: PMC7616986
Set type: transcription factor
Association: gene-transcription factor associations from automated text-mining of biomedical literature
Measurement: association by text-mining

Genes (26):
- PYDC2 (pyrin domain containing 2)
- PTH2R (parathyroid hormone 2 receptor)
- PVRIG (PVR related immunoglobulin domain containing)
- RASGEF1C (RasGEF domain family member 1C)
- PTPN5 (protein tyrosine phosphatase non-receptor type 5)
- PTH1R (parathyroid hormone 1 receptor)
- QRFP (pyroglutamylated RFamide peptide)
- RAB19 (RAB19, member RAS oncogene family)
- PYGO1 (pygopus family PHD finger 1)
- RAB40A (RAB40A, member RAS oncogene family)
- PURG (purine rich element binding protein G)
- PTGFR (prostaglandin F receptor)
- PXT1 (peroxisomal testis enriched protein 1)
- PYDC1 (pyrin domain containing 1)
- RANBP3L (RAN binding protein 3 like)
- PYY (peptide YY)
- PTPRZ1 (protein tyrosine phosphatase receptor type Z1)
- PZP (PZP alpha-2-macroglobulin like)
- RAX (retina and anterior neural fold homeobox)
- QRFPR (pyroglutamylated RFamide peptide receptor)
- PTPRQ (protein tyrosine phosphatase receptor type Q)
- RASGRP4 (RAS guanyl releasing protein 4)
- R3HDML (R3H domain containing like)
- PTGER3 (prostaglandin E receptor 3)
- PTPRCAP (protein tyrosine phosphatase receptor type C associated protein)
- PVALB (parvalbumin)
